Relations of Homo sapiens SENP3 in curated interaction databases, through Pathway Commons

SENP3 interacts with ABT1 (BioGRID) [PMID 33961781]; ACE2 (BioGRID) [PMID 36057605]; ACIN1 (BioGRID) [PMID 26511642]; ACTR8 (BioGRID) [PMID 33961781]; ADRB2 (IntAct/BioGRID) [PMID 28298427]; AFDN (BioGRID) [PMID 33961781]; ALDH18A1 (BioGRID) [PMID 26511642]; AP1G1 (BioGRID) [PMID 26511642]; ARAP3 (BioGRID) [PMID 33961781]; ARL10 (BioGRID) [PMID 35844135]; ASH2L (BioGRID) [PMID 24930734]; ATF7IP (BIND/IntAct/HPRD) [PMID 15231748]; ATG2B (BioGRID) [PMID 33961781]; BBX (BioGRID) [PMID 33961781]; BCAR1 (BioGRID) [PMID 33001583]; BECN1 (BioGRID) [PMID 31373534]; BOP1 (IntAct) [PMID 21326211]; BRD4 (BioGRID) [PMID 30554943]; BRD7 (BioGRID) [PMID 33961781]; C2CD4A (BioGRID) [PMID 33961781]; C3orf49 (BioGRID) [PMID 33961781]; C9orf78 (BioGRID) [PMID 35241646]; CBX1 (IntAct/BioGRID) [PMID 26496610]; CBX6 (BioGRID) [PMID 33961781]; CCNF (BioGRID) [PMID 36114006].
SENP3 interacts with CCP110 (BioGRID) [PMID 33961781]; CDC5L (IntAct/BioGRID) [PMID 20467437, 26511642, 33961781]; CDCA8 (BioGRID) [PMID 18946085]; CDK11A (BioGRID) [PMID 33961781]; CDK4 (IntAct/BioGRID) [PMID 22094256]; CDK6 (IntAct/BioGRID) [PMID 22094256]; CDKN2A (BioGRID) [PMID 18948745]; CENPA (BioGRID) [PMID 34079125]; CEP164 (IntAct/BioGRID) [PMID 26638075]; CEP19 (IntAct/BioGRID) [PMID 32296183]; CFTR (IntAct) [PMID 36012204]; CHCHD2 (BioGRID) [PMID 33961781]; CHCHD4 (BioGRID) [PMID 22939629]; CHTF18 (BioGRID) [PMID 33961781]; CLPP (BioGRID) [PMID 32628020]; COPG1 (BioGRID) [PMID 26511642]; COPG2 (BioGRID) [PMID 26511642]; CSDE1 (BioGRID) [PMID 26511642]; CSNK2A1 (BioGRID) [PMID 33961781, 35271311]; CSNK2A2 (IntAct/BioGRID) [PMID 32707033, 33961781]; CSNK2B (BioGRID) [PMID 33961781]; CUL1 (BioGRID) [PMID 26511642]; CUL3 (BioGRID) [PMID 26511642, 35563538]; DAXX (IntAct/BioGRID) [PMID 26496610]; DCAF1 (BioGRID) [PMID 33961781].
SENP3 interacts with DCAF13 (BioGRID) [PMID 29499938]; DDRGK1 (BioGRID) [PMID 32807901]; DDX17 (BioGRID) [PMID 26511642]; DDX23 (BioGRID) [PMID 34079125]; DDX27 (BioGRID) [PMID 26511642]; DDX51 (BioGRID) [PMID 33961781]; DDX52 (BioGRID) [PMID 33961781]; DHX15 (BioGRID) [PMID 22939629, 26511642]; DNM1L (BioGRID) [PMID 23524851]; DOT1L (BioGRID) [PMID 35850772]; EED (BioGRID) [PMID 33961781]; EEF2 (BioGRID) [PMID 26511642]; EIF2AK2 (BioGRID) [PMID 33961781]; ELAC2 (BioGRID) [PMID 26511642]; EP300 (IntAct/BioGRID/HPRD) [PMID 15632193, 19680224, 22684029]; ERF (BioGRID) [PMID 33961781]; ESF1 (BioGRID) [PMID 33961781]; ESR1 (IntAct/BioGRID) [PMID 31527615]; ESR2 (IntAct/BioGRID) [PMID 21182203, 29509190]; EZH2 (BioGRID) [PMID 27634302]; FBXL6 (BioGRID) [PMID 33961781]; FGF11 (BioGRID) [PMID 28027390]; FOXQ1 (IntAct/BioGRID) [PMID 25609649]; FTL (BioGRID) [PMID 33961781]; GANAB (BioGRID) [PMID 26511642].
SENP3 interacts with GIT1 (BioGRID) [PMID 33961781]; GPHN (BioGRID) [PMID 26511642]; GTF3C1 (BioGRID) [PMID 33961781]; GTF3C2 (BioGRID) [PMID 33961781]; GTF3C3 (BioGRID) [PMID 33961781]; GTF3C4 (BioGRID) [PMID 26511642]; H1-5 (IntAct) [PMID 30021884]; H2AB1 (BioGRID) [PMID 33961781]; H2AB2 (BioGRID) [PMID 33961781]; H2AB3 (BioGRID) [PMID 33961781]; H2AC11 (BioGRID) [PMID 33961781]; H2AC13 (BioGRID) [PMID 33961781]; H2AC15 (BioGRID) [PMID 33961781]; H2AC16 (BioGRID) [PMID 33961781]; H2AC17 (BioGRID) [PMID 33961781]; H2AC20 (BioGRID) [PMID 33961781]; H2AC4 (BioGRID) [PMID 27248496, 33961781]; H2AC8 (BioGRID) [PMID 27248496, 33961781]; H2BC1 (BioGRID) [PMID 26186194, 33961781]; H4C1 (BioGRID) [PMID 30804502]; H4C11 (BioGRID) [PMID 30804502]; H4C12 (BioGRID) [PMID 30804502]; H4C13 (BioGRID) [PMID 30804502]; H4C14 (BioGRID) [PMID 30804502]; H4C15 (BioGRID) [PMID 30804502].
SENP3 interacts with H4C16 (BioGRID) [PMID 30804502]; H4C2 (BioGRID) [PMID 30804502]; H4C3 (BioGRID) [PMID 30804502]; H4C4 (BioGRID) [PMID 30804502]; H4C5 (BioGRID) [PMID 30804502]; H4C6 (BioGRID) [PMID 30804502]; H4C8 (BioGRID) [PMID 30804502]; H4C9 (BioGRID) [PMID 30804502]; HBP1 (BioGRID) [PMID 29911972]; HECW2 (BioGRID) [PMID 24163370]; HERC1 (BioGRID) [PMID 33961781]; HIC1 (BioGRID) [PMID 17283066]; HIF1A (IntAct/BioGRID) [PMID 19680224]; HIF1AN (BioGRID) [PMID 29371964]; HNRNPCL2 (BioGRID) [PMID 33961781]; HNRNPH1 (BioGRID) [PMID 26760575]; HNRNPUL1 (BioGRID) [PMID 26511642]; HSP90AA1 (BioGRID) [PMID 20924358, 26511642]; HSP90AB1 (BioGRID) [PMID 26511642]; HSP90B1 (BioGRID) [PMID 26511642]; IFI16 (BioGRID) [PMID 25665578, 25693804]; ILF3 (BioGRID) [PMID 22939629]; IMMT (BioGRID) [PMID 26511642]; IPO4 (BioGRID) [PMID 33961781]; IPO5 (BioGRID) [PMID 33961781].
SENP3 interacts with KIF14 (BioGRID) [PMID 31586073]; KMT2A (BioGRID) [PMID 24930734]; KMT2D (BioGRID) [PMID 24930734]; KPNB1 (BioGRID) [PMID 26511642]; LAS1L (IntAct/BioGRID) [PMID 21326211, 22190735, 22872859, 26511642, 33961781]; LRRK2 (IntAct) [PMID 24725412, 31046837]; MACROH2A1 (BioGRID) [PMID 28242625]; MAD1L1 (BioGRID) [PMID 26511642]; MAD2L2 (BioGRID) [PMID 30154076]; MAGED1 (BioGRID) [PMID 26511642]; MAGED2 (BioGRID) [PMID 33961781]; MAP7D1 (BioGRID) [PMID 33961781]; MATR3 (BioGRID) [PMID 26511642]; MCM3 (BioGRID) [PMID 26511642]; MCM3AP (BioGRID) [PMID 33961781]; MCM4 (BioGRID) [PMID 26511642]; MCM5 (BioGRID) [PMID 26511642]; MCM7 (BioGRID) [PMID 26511642]; MDM2 (BioGRID) [PMID 21316347, 33961781]; MDN1 (BioGRID) [PMID 33961781]; MEF2D (BioGRID) [PMID 15743823]; MEN1 (BioGRID) [PMID 23508102, 24930734, 35850772]; MEX3D (BioGRID) [PMID 33961781]; MKI67 (IntAct/BioGRID) [PMID 26949251]; MOGS (BioGRID) [PMID 26511642].
SENP3 interacts with MOV10 (BioGRID) [PMID 22939629]; MRE11 (BioGRID) [PMID 26511642]; MTCL1 (BioGRID) [PMID 33961781]; MTHFD1 (BioGRID) [PMID 28265077]; MYC (BioGRID) [PMID 29467282]; MYO9B (BioGRID) [PMID 33961781]; N4BP2L2 (BioGRID) [PMID 33961781]; NAB2 (BioGRID) [PMID 33961781]; NACC2 (BioGRID) [PMID 33961781]; NAT10 (BioGRID) [PMID 33961781]; NCAPD2 (BioGRID) [PMID 33961781]; NCAPD3 (BioGRID) [PMID 33961781]; NCAPH (BioGRID) [PMID 26511642]; NCBP1 (BioGRID) [PMID 26511642]; NCBP3 (BioGRID) [PMID 33961781]; NEFM (BioGRID) [PMID 34079125]; NEPRO (BioGRID) [PMID 33961781]; NIFK (BioGRID) [PMID 34079125]; NISCH (BioGRID) [PMID 35108640]; NOL9 (IntAct/BioGRID) [PMID 28514442, 33961781]; NOP56 (BioGRID) [PMID 33961781, 34079125]; NPM1 (IntAct/BioGRID/HPRD) [PMID 18259216, 21326211, 33961781]; NPM3 (IntAct/BioGRID) [PMID 24981860, 33961781]; NR1H2 (IntAct/DIP/BioGRID) [PMID 21331046]; NR2C2 (BioGRID) [PMID 30463901].
SENP3 interacts with NR3C1 (BioGRID) [PMID 31182584]; NSMCE3 (BioGRID) [PMID 33961781]; NSUN2 (BioGRID) [PMID 26511642]; NTRK1 (BioGRID) [PMID 25921289]; NUP93 (BioGRID) [PMID 26511642]; NXF1 (BioGRID) [PMID 22658674]; P4HA1 (BioGRID) [PMID 33961781]; P4HA3 (BioGRID) [PMID 33961781]; PAF1 (BioGRID) [PMID 33961781]; PARP1 (BioGRID) [PMID 19622798, 35013556]; PBRM1 (BioGRID) [PMID 33961781]; PDCD11 (BioGRID) [PMID 33961781]; PDCD6IP (BioGRID) [PMID 26511642]; PDPK1 (BioGRID) [PMID 32876514]; PELP1 (IntAct/BioGRID) [PMID 20442285, 21326211, 22190735, 22872859, 24981860, 26344197 and 2 more]; PEX1 (BioGRID) [PMID 33961781]; PFKP (BioGRID) [PMID 26511642]; PGRMC1 (BioGRID) [PMID 31067491]; PHF19 (IntAct/BioGRID) [PMID 28514442, 33961781]; PIDD1 (BioGRID) [PMID 21415862]; PLEKHA4 (BioGRID) [PMID 31091453]; PLEKHG4 (BioGRID) [PMID 33961781]; POLDIP3 (BioGRID) [PMID 33961781]; POLR1E (BioGRID) [PMID 34079125]; POLR1G (BioGRID) [PMID 34079125].
SENP3 interacts with POTEF (BioGRID) [PMID 33961781]; PPP6R3 (BioGRID) [PMID 33961781]; PRDM16 (BioGRID) [PMID 30462309]; PRKAR1B (BioGRID) [PMID 33961781]; PRKN (BioGRID) [PMID 35509820]; PRPF6 (BioGRID) [PMID 33961781]; PRR14L (BioGRID) [PMID 33961781]; PSMD2 (BioGRID) [PMID 26511642]; PYGB (BioGRID) [PMID 26511642]; PYGL (BioGRID) [PMID 26511642]; PYHIN1 (IntAct/BioGRID) [PMID 25665578, 28077445]; QARS1 (BioGRID) [PMID 26511642]; RAD17 (BioGRID) [PMID 33961781]; RARA (BioGRID) [PMID 18259216, 33961781]; RBBP5 (BioGRID) [PMID 24930734]; RBM14 (BioGRID) [PMID 33961781]; RBM15 (BioGRID) [PMID 33961781]; RECQL4 (BioGRID) [PMID 33961781]; RFC1 (BioGRID) [PMID 33961781]; RGL3 (BioGRID) [PMID 33961781]; RLIM (BioGRID) [PMID 33961781]; RNF2 (BioGRID) [PMID 24457600]; RPL10 (BioGRID) [PMID 33961781]; RPL13 (BioGRID) [PMID 26186194]; RPL15 (BioGRID) [PMID 33961781].
SENP3 interacts with RPL3 (BioGRID) [PMID 33961781]; RPL31 (BioGRID) [PMID 34079125]; RPL4 (BioGRID) [PMID 33961781]; RPLP0 (IntAct/BioGRID) [PMID 18259216]; RPS11 (IntAct/BioGRID) [PMID 18259216]; RPS18 (IntAct/BioGRID) [PMID 18259216]; RPS2 (IntAct) [PMID 18259216]; RPS24 (BioGRID) [PMID 34079125]; RPS4X (BioGRID) [PMID 18259216]; RPS6KA4 (BioGRID) [PMID 33961781]; RPS8 (IntAct/BioGRID) [PMID 18259216]; RRM1 (BioGRID) [PMID 26511642]; RRP1B (IntAct/BioGRID) [PMID 20926688, 26511642, 33961781]; RSBN1 (BioGRID) [PMID 33961781]; SAMD1 (BioGRID) [PMID 33961781]; SAR1A (BioGRID) [PMID 35844135]; SAR1B (BioGRID) [PMID 35844135]; SAV1 (BioGRID) [PMID 33961781]; SEC63 (BioGRID) [PMID 26511642]; SETX (BioGRID) [PMID 33961781]; SIN3A (BioGRID) [PMID 33961781]; SLFN11 (BioGRID) [PMID 33536335]; SLTM (BioGRID) [PMID 33961781]; SNAP91 (BioGRID) [PMID 33961781]; SOX2 (IntAct/BioGRID) [PMID 23667531].
SENP3 interacts with SP1 (BioGRID) [PMID 26511642]; SPATS2 (BioGRID) [PMID 33961781]; SPATS2L (BioGRID) [PMID 33961781]; SPRED1 (IntAct) [PMID 32814053]; SPRTN (BioGRID) [PMID 33567341]; SRP14 (BioGRID) [PMID 33961781]; SSRP1 (BioGRID) [PMID 26511642]; STUB1 (IntAct/BioGRID) [PMID 20924358]; SUGP2 (BioGRID) [PMID 33961781]; SUMO2 (BioGRID/HPRD) [PMID 11029585, 19394292]; SUZ12 (BioGRID) [PMID 33961781]; TAF1 (BioGRID) [PMID 33961781]; TARS1 (BioGRID) [PMID 26511642]; TBC1D32 (BioGRID) [PMID 32060556]; TCF25 (BioGRID) [PMID 33961781]; TCF7L2 (BioGRID) [PMID 33961781]; TCTN3 (IntAct/BioGRID) [PMID 26638075]; TELO2 (BioGRID) [PMID 26511642]; TEX10 (IntAct/BioGRID) [PMID 21326211, 22872859, 26344197, 33961781]; TFRC (BioGRID) [PMID 26511642]; TIPARP (BioGRID) [PMID 35439318]; TNFRSF13B (IntAct/BioGRID) [PMID 28514442, 33961781]; TONSL (BioGRID) [PMID 33961781]; TOP2B (BioGRID) [PMID 33961781]; TP53 (BioGRID) [PMID 21316347].
SENP3 interacts with TRIM25 (BioGRID) [PMID 29117863]; TRIM28 (BioGRID) [PMID 26511642]; TRIM54 (BioGRID) [PMID 22626734]; TRIM63 (BioGRID) [PMID 22626734]; TRIM67 (BioGRID) [PMID 36215168]; TRIP12 (BioGRID) [PMID 33961781]; TRPM3 (BioGRID) [PMID 33961781]; TRRAP (BioGRID) [PMID 26511642]; TSPYL1 (BioGRID) [PMID 33961781]; TUBA4A (BioGRID) [PMID 33961781]; TUBB8 (BioGRID) [PMID 33961781]; UBC (IntAct) [PMID 19680224]; UBE3A (BioGRID) [PMID 26511642]; UBTF (BioGRID) [PMID 26511642]; UFL1 (BioGRID) [PMID 26511642]; USP15 (BioGRID) [PMID 22626734]; USP21 (BioGRID) [PMID 22626734]; VCP (BioGRID) [PMID 26511642]; VIM (IntAct/BioGRID) [PMID 30021884]; VPS35 (BioGRID) [PMID 26511642]; WDR18 (IntAct/BioGRID) [PMID 21326211, 22872859, 26186194, 26344197, 28514442, 33961781]; WDR5 (IntAct/BioGRID) [PMID 15960975, 24930734]; WFS1 (IntAct) [PMID 32814053]; XAB2 (BioGRID) [PMID 26511642]; XRCC5 (BioGRID) [PMID 26511642].
SENP3 interacts with ZBTB2 (BioGRID) [PMID 33301849]; ZBTB20 (BioGRID) [PMID 33961781]; ZC3H14 (BioGRID) [PMID 26511642]; ZC3H18 (BioGRID) [PMID 33961781]; ZFP91 (BioGRID) [PMID 33961781]; ZFR (BioGRID) [PMID 33961781]; ZKSCAN1 (BioGRID) [PMID 33961781]; ZNF195 (BioGRID) [PMID 33961781]; ZNF330 (BioGRID) [PMID 34079125]; ZNF451 (BioGRID) [PMID 33961781]; ZNF512 (BioGRID) [PMID 33961781]; ZNF746 (BioGRID) [PMID 25315684, 35623300]; ZNG1A (BioGRID) [PMID 33961781]; ZW10 (BioGRID) [PMID 26511642].
SENP3 is in a complex with ASH2L (CORUM) [PMID 15960975]; C17orf49 (CORUM) [PMID 15960975]; CHD8 (CORUM) [PMID 15960975]; E2F6 (CORUM) [PMID 15960975]; HCFC1 (CORUM) [PMID 15960975]; HSPA4 (CORUM) [PMID 15960975]; INO80C (CORUM) [PMID 15960975]; KANSL1 (CORUM) [PMID 15960975]; KAT8 (CORUM) [PMID 15960975]; KMT2A (CORUM) [PMID 15960975]; LAS1L (IntAct/CORUM) [PMID 14681455, 15960975, 22190735, 22872859, 35355014, 36351913]; MCRS1 (CORUM) [PMID 15960975]; MDN1 (IntAct) [PMID 14681455, 22872859, 35355014, 36351913]; MGAM (CORUM) [PMID 15960975]; NOL9 (IntAct/CORUM) [PMID 14681455, 22190735, 22872859, 35355014, 36351913]; PELP1 (IntAct/CORUM) [PMID 14681455, 15960975, 22190735, 22872859, 35355014, 36351913]; PHF20 (CORUM) [PMID 15960975]; PRPF31 (CORUM) [PMID 15960975]; RBBP5 (CORUM) [PMID 15960975]; RNF2 (CORUM) [PMID 15960975]; RUVBL1 (CORUM) [PMID 15960975]; TAF1 (CORUM) [PMID 15960975]; TAF4 (CORUM) [PMID 15960975]; TAF6 (CORUM) [PMID 15960975]; TAF7 (CORUM) [PMID 15960975].
SENP3 is in a complex with TAF9 (CORUM) [PMID 15960975]; TEX10 (IntAct/CORUM) [PMID 14681455, 15960975, 22190735, 22872859, 35355014, 36351913]; WDR18 (IntAct/CORUM) [PMID 14681455, 22190735, 22872859, 35355014, 36351913]; WDR5 (CORUM) [PMID 15960975].